# cardiac muscle cell proliferation

Organism: Bos taurus
Source: Gene Ontology annotations
Aspect: biological process
Evidence codes: IEA electronic annotation; ISS sequence or structural similarity

The expansion of a cardiac muscle cell population by cell division.

Genes annotated directly (4):
- BMP10 (bone morphogenetic protein 10): involved in, IEA
- DIPK2A (divergent protein kinase domain 2A): involved in, IEA
- TGFB2 (transforming growth factor beta 2): involved in, ISS
- NOTCH1 (notch receptor 1): involved in, IEA

Identifier: GO:0060038
Synonyms: cardiac myocyte proliferation; heart muscle cell proliferation
Parent terms: is a striated muscle cell proliferation; part of cardiac muscle tissue growth
